# Asthenozoospermia MP:0002675

Organism: Mus musculus
Source: Enrichr library MGI Mammalian Phenotype Level 4 2024
Set type: genes associated with a phenotype
Resource: http://www.informatics.jax.org/

Genes (208):
Prss50, Stk33, Prnd, Sh2b1, Kdm3a, Catsper1, Ephb6, Smcp, Septin12, Iqub, Ttc21a, Tusc2, Cep78, Prkaca, Hspa4, Psme4, Gmcl1, Ap1g1, Xpo4, Ccdc28a, Eno4, Galnt3, Cfap43, Pfn4, Ccdc136,
Cyp19a1, Cul4a, Mtmr14, Ophn1, Slc25a28, Cdk16, Slc26a4, Oprm1, Tmf1, Cfap45, Ttc29, Katnb1, Lancl1, DYNLT2, Dlec1, AU040320, Ak9, Ldhc, Emc10, Pla2g6, H1f7, Exo1, Kcnu1, Cnot7, Or4m1,
Ndufa13, Fbxo24, Rimklb, Cdc14a, Vdr, Kcng4, Fshb, Cftr, Pick1, Ttll5, Zbtb16, Txnrd3, Mak, Fhl5, THUMPD3-AS1, Taldo1, Nxf2, Agtpbp1, Ube2j1, Adcy10, Gorasp2, Lztfl1, Chd5, Insl6, Foxn1,
Spata6, FAM209A, Wdr62, Tex19.1, Ube2b, Taf7l, Dnali1, Catsper3, Nfe2l2, Kctd13, Serpina5, Kpna2, Dnaja1, Nsun7, Mlxipl, Taf4b, Hspa4l, Fshr, Hoatz, Tekt2, Hmgb2, Gsk3a, Pithd1, Strbp, Dcun1d1,
Cst8, Lrrc23, Slc9a8, Ncoa5, Spmap2, Dcaf17, Atp2b4, Ccnyl1, Gopc, Cplx1, Tekt4, Dnah1, Lrp8, Cfap119, Adgrg2, Septin4, Osbp2, Map3k4, Ccdc62, Neurl1a, Reep6, Cadm1, Adad1, Pltp, Esr1,
Cox7b2, Cfap44, Dnhd1, Smap2, Brdt, Cst3, Slc26a8, Chdh, Cfap65, Aspm, Spag9, Fkbp4, Sox8, Rabl2, Kit, Meig1, Atat1, Lrguk, Apob, Actl7b, Iqcg, Ces5a, Ddhd1, Spata2, Cfap206,
Best1, Dzip1, Odf2, Dnaaf6, Tpte, Jund, Cbfa2t2, Inpp5b, Mkrn2, Lgr4, CHRFAM7A, Odf1, Ing2, Cstf2t, Cabcoco1, Bscl2, Tsks, Trpv6, Kmt2e, Brwd1, Insl5, Gapdhs, Npepps, Cyp17a1, Tnp1,
Smpd1, Spag6, Pip5k1a, Odf4, Slc2a8, Pgk2, Vps13a, Tnp2, Ttll9, Ggnbp1, Orai1, Cfap70, Gk2, Atp1a4, Tulp2, Golga3, Rapgef6, Cd59a, Adcy3, Ros1, Elk1, Rxrb, Baz1a, Lipe, Sypl1,
Galntl5, Rpl39l, Hipk4, Clxn, Plp1, Kif9, Acrbp, Etv5
